Organism: Mus musculus
Source: Rat Genome Database Pathway Ontology annotations
Evidence codes: IEA electronic annotation; ISO sequence orthology; TAS traceable author statement

Genes annotated directly (18):
- Mlh1 (mutL homolog 1): IEA from KEGG; ISO PMID:11900875
- Tgfbr1 (transforming growth factor, beta receptor I): IEA from KEGG; ISO PMID:17613544
- Braf (B-Raf proto-oncogene, serine/threonine kinase): IEA from KEGG; ISO PMID:18098337
- Tgfb1 (transforming growth factor, beta 1): IEA from KEGG; ISO PMID:17613544
- Msh6 (mutS homolog 6): IEA from KEGG; ISO PMID:11900875
- Ctnnb1 (catenin beta 1): IEA from KEGG; ISO PMID:18432252
- Smad2 (SMAD family member 2): IEA from KEGG; ISO PMID:17613544; ISO PMID:18662538
- Smad3 (SMAD family member 3): IEA from KEGG; ISO PMID:17613544
- Axin1 (axin 1): IEA from KEGG; ISO PMID:18432252
- Smad7 (SMAD family member 7): ISO PMID:18662538
- Axin2 (axin 2): IEA from KEGG; ISO PMID:18432252
- Pms1 (PMS1 homolog 1, mismatch repair system component): ISO PMID:11900875
- Tgfbr2 (transforming growth factor, beta receptor II): IEA from KEGG; ISO PMID:17613544; ISO PMID:18662538
- Msh2 (mutS homolog 2): IEA from KEGG; ISO PMID:11900875
- Smad4 (SMAD family member 4): IEA from KEGG; ISO PMID:17613544; ISO PMID:18662538
- Kras (Kras proto-oncogene, GTPase): TAS PMID:16112461; IEA from KEGG
- Pms2 (PMS1 homolog2, mismatch repair system component): ISO PMID:11900875
- Apc (APC, WNT signaling pathway regulator): IEA from KEGG; ISO PMID:18432252

Genes annotated directly: IEA from KEGG (50):
Lef1, Tcf7l2, Msh3, Mapk9, Casp3, Jun, Pik3cd, Akt2, Pik3r3, Pik3r5, Tcf7l1, Rhoa, Mapk1, Akt3, Tgfb2, Fos, Pik3ca, Gsk3b, Birc5, Apc2, Cycs, Mapk10, Pik3cb, Bcl2, Map2k1,
Ralgds, Gm12844, Akt1, Appl1, Bad, Ccnd1, Pik3r1, Rac2, Mapk3, Tcf7, Bax, Mapk8, Pik3cg, Raf1, Pik3r2, Cyct, Rac3, Rac1, Tgfb3, Trp53, Dcc, Casp9, Araf, Myc, Gm10053

Pathway: colorectal cancer pathway
Colorectal cancer are malignant tumors of the colon and rectum. Both risk factors usually relating to life style such as physical exercise or use of tobacco and genetics contribute to the development of the condition. Mutations in the components of canonical Wnt and Smad-dependent TGF-beta signaling and of DNA mismatch repair pathways  have been associated with the pathogenesis of colorectal cancer pathway.
Identifier: PW:0000612
Parent terms: is a gastrointestinal cancer pathway
